Organism: Macaca mulatta
Source: Gene Ontology annotations
Aspect: biological process
Evidence codes: IBA biological aspect of ancestor; IEA electronic annotation

Genes annotated directly (2):
- NR3C1 (nuclear receptor subfamily 3 group C member 1): involved in, IEA
- VPS54 (VPS54 subunit of GARP complex): involved in, IEA

Genes annotated directly: involved in, IBA (29):
- CNIH2 (cornichon family AMPA receptor auxiliary protein 2)
- GRIN2B (glutamate ionotropic receptor NMDA type subunit 2B)
- GRIN2A (glutamate ionotropic receptor NMDA type subunit 2A)
- SLC17A8 (solute carrier family 17 member 8)
- GRIK2 (glutamate ionotropic receptor kainate type subunit 2)
- GRIN3A (glutamate ionotropic receptor NMDA type subunit 3A)
- NAPA (NSF attachment protein alpha)
- GRIK3 (glutamate ionotropic receptor kainate type subunit 3)
- SLC17A7 (solute carrier family 17 member 7)
- GRIK4 (glutamate ionotropic receptor kainate type subunit 4)
- UNC13A (unc-13 homolog A)
- GRID1 (glutamate ionotropic receptor delta type subunit 1)
- GRIN3B (glutamate ionotropic receptor NMDA type subunit 3B)
- GRIA3 (glutamate ionotropic receptor AMPA type subunit 3)
- SLC17A6 (solute carrier family 17 member 6)
- GRIK1 (glutamate ionotropic receptor kainate type subunit 1)
- GRIK5 (glutamate ionotropic receptor kainate type subunit 5)
- SHC3 (SHC adaptor protein 3)
- CACNB4 (calcium voltage-gated channel auxiliary subunit beta 4)
- A0A5F7ZVD9
- GRIA4 (glutamate ionotropic receptor AMPA type subunit 4)
- GRIN2C (glutamate ionotropic receptor NMDA type subunit 2C)
- NAPB (NSF attachment protein beta)
- UNC13B (unc-13 homolog B)
- UNC13C (unc-13 homolog C)
- GRID2 (glutamate ionotropic receptor delta type subunit 2)
- CNIH3 (cornichon family AMPA receptor auxiliary protein 3)
- GRIN2D (glutamate ionotropic receptor NMDA type subunit 2D)
- GRIA2 (glutamate ionotropic receptor AMPA type subunit 2)

GO term: synaptic transmission, glutamatergic
The vesicular release of glutamate from a presynapse, across a chemical synapse, the subsequent activation of glutamate receptors at the postsynapse of a target cell (neuron, muscle, or secretory cell) and the effects of this activation on the postsynaptic membrane potential and ionic composition of the postsynaptic cytosol. This process encompasses both spontaneous and evoked release of neurotransmitter and all parts of synaptic vesicle exocytosis. Evoked transmission starts with the arrival of an action potential at the presynapse.
Identifier: GO:0035249
Synonyms: glutamatergic synaptic transmission
Parent terms: is a chemical synaptic transmission
